Organism: Homo sapiens
Source: Enrichr library Rummagene signatures
Set type: gene sets mined from supplementary tables of open-access papers
Resource: https://rummagene.com/

Labelled up (43):
AGO1, BCAN, BCAR3, BMPR1A, BROX, CIB1, CRKL, DNAJC3, EXT1, F3, GDPGP1, INAFM2, ITSN2, JPH2, KCTD9, MPZL3, NGRN, NNT, NUP50, PAK3, PAX8, PAXIP1, PORCN, PSMB8, PSMB9,
QKI, STPG3, STX17, TAP1, TCP11L1, TMEM116, TSNAX, TTLL13, WAPL, WARS2, YES1, ZC3H12A, ZMPSTE24, ZNF107, ZNF208, ZNF729, ZNF91, ZNF99

Gene set: PMC8863882-41419 2022 4627 MOESM8 ESM.xlsx-S-table6-up FaDu-DDP Vs FaDu-association Gene Name
Study: PMC8863882
